Organism: Homo sapiens
Source: KEA3, PIPs library
Content: binding partners predicted by PIPs

Interacting proteins (23):
HDAC1, TGFB1, STAT1, SMAD2, STAT6, HDAC2, SMAD1, COPE, PIK3R2, KAT2A, HLA-DMB, KPNA2, CSNK2B, FYN, CCNH, DOK1, TGFBR1, PDGFRB, COPB2, CHN2, SSRP1, SMAD3, TCF3

Kinase: NEK6 (NIMA related kinase 6)
